Relations of Homo sapiens RCBTB1 in MSigDB transcription factor motif sets, through Pathway Commons

RCBTB1 has its expression controlled by SPI1.